# intellectual disability-cardiac anomalies-short stature-joint laxity syndrome

Organism: Homo sapiens
Source: GenCC gene-disease validity submissions

Genes (1):
- PUF60 (poly(U) binding splicing factor 60): supportive (autosomal dominant, Orphanet) PMID:27804958 PMID:28327570

Identifier: MONDO:0034989
